Organism: Arabidopsis thaliana
Source: Gene Ontology annotations
Aspect: cellular component
Evidence codes: IBA biological aspect of ancestor; IDA direct assay; IEA electronic annotation; IPI physical interaction

Genes annotated directly (21):
- EMB3006 (embryo defective 3006): located in, IDA PMID:34850467
- BUB3.2 (Transducin/WD40 repeat-like superfamily protein): is active in, IBA | located in, IEA
- AT3G23910 (reverse transcriptase-like protein): located in, IDA PMID:41203881
- MAD2 (DNA-binding HORMA family protein): is active in, IBA | located in, IDA PMID:19710914; IDA PMID:22457071
- AT4G00525 (uncharacterized protein): located in, IDA PMID:41203881
- AT3G08880 (plectin-like protein): is active in, IBA | located in, IDA PMID:29356153
- AT2G04235 (uncharacterized protein): is active in, IBA | located in, IDA PMID:38170753; IDA PMID:41203881
- AT1G69400 (Transducin/WD40 repeat-like superfamily protein): is active in, IBA | located in, IDA PMID:38466841
- TTN9 (titan9): is active in, IDA PMID:40837229; IPI with AT3G27520 PMID:40837229 | located in, IDA PMID:41203881
- AT3G24255 (RNA-directed DNA polymerase (reverse transcriptase)-related family protein): located in, IDA PMID:41203881
- AT1G01715 (uncharacterized protein): located in, IDA PMID:41203881
- GIP1: located in, IDA PMID:26124146
- AT3G27520 (cryptic loci regulator): located in, IDA PMID:41203881
- AT1G61000: located in, IEA
- AT3G10180 (P-loop containing nucleoside triphosphate hydrolases superfamily protein): located in, IDA PMID:39414927; IEA
- ZCF125 (P-loop containing nucleoside triphosphate hydrolases superfamily protein): located in, IEA
- BUBR1 (BUB1-related (BUB1: budding uninhibited by benzymidazol 1)): is active in, IBA | located in, IDA PMID:19710914
- AT2G20635 (protein kinase and Mad3-BUB1-I domain-containing protein): is active in, IBA | located in, IEA
- AT5G10710 (centromere protein O): located in, IEA
- BUB3.1 (Transducin/WD40 repeat-like superfamily protein): is active in, IBA | located in, IDA PMID:19710914; IEA
- CENP-C (centromere protein C): is active in, IBA | located in, IDA PMID:15161939; IEA

Genes annotated directly: is active in, IBA (5):
AT3G57910, AT5G05510, MAD1, MOR1, PPK1

Further genes annotated to more specific terms (7):
AT2G24970 AT3G54630 ATZW10 AT3G48210 MIS12 AT3G60660 AT5G06590

GO term: kinetochore
A multisubunit complex that is located at the centromeric region of DNA and provides an attachment point for the spindle microtubules.
Identifier: GO:0000776
Synonyms: condensed chromosome kinetochore; condensed nuclear chromosome kinetochore
Parent terms: is a intracellular membraneless organelle; is a supramolecular complex; part of condensed chromosome, centromeric region
Child terms with annotated genes: outer kinetochore (10); RZZ complex (1)
